# regulation of L-glutamine biosynthetic process

Organism: Pseudomonas aeruginosa PAO1
Source: Gene Ontology annotations
Aspect: biological process
Evidence codes: IBA biological aspect of ancestor; IEA electronic annotation

Any process that modulates the rate, frequency or extent of L-glutamine biosynthesis.

Genes annotated directly (1):
- glnE (bifunctional glutamine-synthetase adenylyltransferase/deadenyltransferase): involved in, IBA; IEA

Identifier: GO:0062132
Parent terms: is a regulation of small molecule metabolic process; is a regulation of amino acid biosynthetic process
Regulates: regulates L-glutamine biosynthetic process
